NCAM1
Homo sapiens, miEAA, NPInter mature

microRNAs (101):
hsa-miR-1-3p, hsa-miR-936, hsa-miR-516a-3p, hsa-miR-3681-3p, hsa-miR-323b-3p, hsa-miR-29a-3p, hsa-miR-372-3p, hsa-miR-493-3p, hsa-miR-3146, hsa-miR-4327, hsa-miR-216a-3p, hsa-miR-548p, hsa-miR-2115-3p, hsa-miR-149-3p, hsa-miR-580-3p, hsa-miR-1321, hsa-miR-892a, hsa-miR-4277, hsa-miR-944, hsa-miR-188-3p, hsa-miR-16-1-3p, hsa-miR-620, hsa-miR-302b-3p, hsa-miR-28-3p, hsa-miR-152-3p,
hsa-miR-595, hsa-miR-126-3p, hsa-miR-3168, hsa-miR-100-3p, hsa-miR-4261, hsa-miR-4251, hsa-miR-518a-3p, hsa-miR-4260, hsa-miR-544b, hsa-miR-370-3p, hsa-miR-106b-3p, hsa-miR-377-3p, hsa-miR-190a-5p, hsa-miR-615-3p, hsa-miR-191-3p, hsa-miR-576-3p, hsa-miR-190b-5p, hsa-miR-3139, hsa-miR-302c-3p, hsa-miR-550a-3p, hsa-miR-19a-3p, hsa-miR-181a-2-3p, hsa-miR-921, hsa-miR-148a-3p, hsa-miR-27a-3p,
hsa-miR-2355-5p, hsa-miR-513a-3p, hsa-miR-4299, hsa-miR-574-3p, hsa-miR-425-3p, hsa-miR-597-5p, hsa-miR-592, hsa-miR-182-3p, hsa-miR-539-5p, hsa-miR-3170, hsa-miR-323a-3p, hsa-miR-644a, hsa-miR-613, hsa-miR-147a, hsa-miR-206, hsa-miR-143-3p, hsa-miR-138-2-3p, hsa-miR-640, hsa-miR-661, hsa-miR-148b-3p, hsa-miR-570-3p, hsa-miR-128-3p, hsa-miR-29b-2-5p, hsa-miR-1262, hsa-miR-1257,
hsa-miR-1179, hsa-miR-376c-3p, hsa-miR-653-5p, hsa-miR-4303, hsa-miR-222-3p, hsa-miR-624-3p, hsa-miR-516b-3p, hsa-miR-125b-2-3p, hsa-miR-1270, hsa-miR-545-3p, hsa-miR-573, hsa-miR-186-3p, hsa-miR-376a-5p, hsa-miR-205-3p, hsa-miR-568, hsa-miR-411-3p, hsa-miR-4252, hsa-miR-527, hsa-miR-221-3p, hsa-miR-3180-3p, hsa-miR-3144-3p, hsa-miR-708-3p, hsa-miR-21-3p, hsa-miR-27b-3p, hsa-miR-384,
hsa-miR-3160-3p
